Organism: Mus musculus
Source: DIANA-TarBase v9

Targets supported by HITS-CLIP (1):
Snx18

microRNA: mmu-miR-7087-3p
